# autosomal recessive osteopetrosis 6

Organism: Xenopus laevis
Source: Alliance of Genome Resources disease annotations
Evidence codes: IEA electronic annotation

An osteopetrosis characterized by autosomal recessive inheritance of that has material basis in mutation in the PLEKHM1 gene on chromosome 17q21.31.

Associated genes (2):
- plekhm1.S (pleckstrin homology and RUN domain containing M1 S homeolog): implicated via orthology, IEA based on PLEKHM1 (Hsa)
- plekhm1.L (pleckstrin homology and RUN domain containing M1 L homeolog): implicated via orthology, IEA based on PLEKHM1 (Hsa)

Identifier: DOID:0110945
Synonyms: OPTB6; Osteopetrosis, Autosomal Recessive, Intermediate Form
Parent terms: is a autosomal recessive disease; is a osteopetrosis
